microRNA set: GO2000678 negative regulation of transcription regulatory region dna binding
Species: Mus musculus
Database: miEAA, miRWalk GO mature

microRNAs (3):
- mmu-miR-124-3p
- mmu-miR-340-5p
- mmu-miR-451a
